abnormal lateral semicircular canal morphology
Mus musculus (genes given as human orthologs), Harmonizome dataset MPO Gene-Phenotype Associations

any structural anomaly of the lateral long bony tube of the labyrinth that is involved in the sense of balance (Mammalian Phenotype Ontology, MP_0000037)

Link: http://www.informatics.jax.org/searches/Phat.cgi?id=MP:0000037
Set type: phenotype
Association: gene-phenotype associations from phenotyping studies of knockout mice
Measurement: association by various assays depending on phenotype

Genes (20):
BMP4, CHD7, DLX5, EYA1, FGF10, FIGN, FOXI1, GBX2, GLI3, HMX3, IGF1R, LRIG3, NTN1, OTX1, POU3F4, SHH, SIX1, TBX1, TBX10, ZEB1
